microRNA set: GO0045654 positive regulation of megakaryocyte differentiation
Species: Homo sapiens
Database: miEAA, miRWalk GO mature

microRNAs (13):
hsa-miR-24-3p, hsa-miR-137-3p, hsa-miR-181a-5p, hsa-miR-374a-5p, hsa-miR-22-3p, hsa-miR-26b-5p, hsa-miR-33a-5p, hsa-miR-9-3p, hsa-miR-155-5p, hsa-miR-500a-5p, hsa-miR-335-5p, hsa-miR-23b-3p, hsa-miR-25-3p
